# autosomal recessive nonsyndromic deafness 122

Organism: Homo sapiens
Source: Rat Genome Database disease ontology annotations
Evidence codes: IAGP association of genotype and phenotype; ISS sequence or structural similarity

An autosomal recessive nonsyndromic deafness characterized by postnatal onset of sensorineural hearing loss, affecting high frequencies first and progressing to deficits in all frequencies, that results in deafness by the second or third decade and has material basis in compound heterozygous mutation in the TMTC4 gene on chromosome 13q32.

Genes annotated directly (1):
- TMTC4 (transmembrane O-mannosyltransferase targeting cadherins 4): IAGP from OMIM; ISS from MouseDO

Identifier: DOID:0070669
Synonyms: DEAFNESS, AUTOSOMAL RECESSIVE 122; DFNB122; HEARING LOSS, AUTOSOMAL RECESSIVE 122
Parent terms: is a autosomal recessive nonsyndromic deafness
